# phosphatidic acid binding

Organism: Canis lupus familiaris
Source: Gene Ontology annotations
Aspect: molecular function
Evidence codes: IEA electronic annotation

Binding to phosphatidic acid, any of a class of glycerol phosphate in which both the remaining hydroxyl groups of the glycerol moiety are esterified with fatty acids.

Genes annotated directly: enables, IEA (11):
MICALL1 PACSIN2 PITPNC1 JPH2 UQCC3 ATP13A2 GSDMD SMPD3 CIDEA PLEKHN1 SESTD1

Identifier: GO:0070300
Synonyms: phosphatidate binding
Parent terms: is a phospholipid binding; is a anion binding
